regulation of chromatin silencing
Homo sapiens, Harmonizome dataset GO Biological Process Annotations 2015

Any process that affects the rate, extent or location of chromatin silencing. (Gene Ontology, GO_0031935)

Link: http://amigo.geneontology.org/amigo/term/GO:0031935
Set type: biological process

Genes (14):
ATAD2, TET1, ASF1A, MACROH2A1, AICDA, APOBEC1, CDC45, SIRT1, SIN3A, HMGA1, MIER1, PHF2, ATAD2B, PHF8
